Organism: Caenorhabditis elegans
Source: Alliance of Genome Resources disease annotations
Evidence codes: IEA electronic annotation; IMP mutant phenotype

Associated genes (14):
- idha-1 (putative isocitrate dehydrogenase): implicated via orthology, IEA based on IDH2 (Sce)
- got-2.1 (Aspartate aminotransferase): implicated via orthology, IEA based on Got2 (Mmu), got2a (Dre)
- rars-2 (putative arginine--tRNA ligase, mitochondrial): implicated via orthology, IEA based on MSR1 (Sce)
- uba-5 (Ubiquitin-like modifier-activating enzyme 5): implicated, IMP (ok3364) PMID:27545681
- odr-8 (Ufm1-specific protease): implicated, IMP (tm5790) PMID:27545681
- idhg-2 (Isocitrate dehydrogenase): implicated via orthology, IEA based on IDH1 (Sce)
- idhb-1 (putative isocitrate dehydrogenase): implicated via orthology, IEA based on IDH1 (Sce)
- unc-18 (Acetylcholine regulator unc-18): implicated via orthology, IEA based on stxbp1b (Dre)
- ufbp-1 (DDRGK domain-containing protein 1): implicated, IMP (tm5221) PMID:27545681
- goa-1 (Guanine nucleotide-binding protein G(o) subunit alpha): implicated, IMP (bgg46) PMID:34508586; IMP (n499) PMID:34508586; IMP (bgg45) PMID:34508586; 2 more
- dyn-1 (Dynamin): implicated, IMP (ky51) PMID:32844156
- cdkr-3 (CDK5RAP3 protein homolog): implicated, IMP (tm4876) PMID:27545681
- got-2.2 (Aspartate aminotransferase): implicated via orthology, IEA based on Got2 (Mmu), got2a (Dre)
- idhg-1 (Isocitrate dehydrogenase): implicated via orthology, IEA based on IDH1 (Sce)

Further genes annotated to more specific terms (87):
- nstp-7 (Nucleotide Sugar TransPorter family)
- C18B12.4 (RING-type domain-containing protein)
- kqt-1 (Potassium voltage-gated channel subfamily KQT member 5)
- gex-2 (Cytoplasmic FMR1-interacting protein homolog)
- Y48E1B.17 (PIG-P domain-containing protein)
- lgc-37 (Ligand-Gated ion Channel)
- tbc-7 (Rab-GAP TBC domain-containing protein;TLDc domain-containing protein)
- swsn-6 (Actin-related protein 4)
- cpx-1 (Putative complexin-1)
- rml-1 (UTP--glucose-1-phosphate uridylyltransferase)
- lgc-36 (Ligand-Gated ion Channel)
- algn-13 (UDP-N-acetylglucosamine transferase subunit ALG13)
- ZK1236.1 (Translation factor GUF1 homolog, mitochondrial)
- ftt-2 (14-3-3 domain-containing protein;14-3-3-like protein 2)
- pigb-1 (Mannosyltransferase)
- cdk-8 (Cyclin-dependent kinase 8)
- glt-6 (Putative sodium-dependent excitatory amino acid transporter glt-6)
- F21D5.5 (uncharacterized protein)
- DC2.5 (DeHydrogenases, Short chain)
- glna-3 (Putative glutaminase 3)
- unc-25 (Glutamate decarboxylase;Glutamate decarboxylase 1)
- cone-1 (Protein CASP)
- unc-2 (Voltage-dependent calcium channel type A subunit alpha-1)
- eef-1A.1 (Elongation factor 1-alpha)
- F46H5.4 (C2 DOCK-type domain-containing protein)
- glt-5 (Amino acid transporter)
- rbc-1 (RAVE complex protein Rav1 C-terminal domain-containing protein)
- arv-1 (Protein ARV)
- glt-1 (Excitatory amino acid transporter)
- srf-3 (UDP-galactose/UDP-N-acetylglucosamine transporter srf-3)
- D1005.2 (UTP--glucose-1-phosphate uridylyltransferase)
- ncap-1 (NECAP PHear domain-containing protein)
- piga-1 (PIGA GPI anchor biosynthesis domain-containing protein)
- F32A5.8 (DeHydrogenases, Short chain)
- glt-3 (Putative sodium-dependent excitatory amino acid transporter glt-3)
- mdh-1 (Malate dehydrogenase, cytoplasmic)
- Y57G11A.4 (DOMON domain-containing protein)
- him-1 (Structural maintenance of chromosomes protein 1)
- par-5 (14-3-3 domain-containing protein;14-3-3-like protein 1)
- kcc-2 (K+/Cl-Cotransporter)
- phac-1 (Phosphatase and actin regulator 2)
- slc-25A18.2 (SLC (SoLute Carrier) homolog)
- spc-1 (Spectrin alpha chain)
- alr-1 (Homeobox ARX homolog alr-1)
- pars-2 (Anticodon-binding domain-containing protein;Proline--tRNA ligase;putative proline--tRNA ligase, mitochondrial)
- kvs-5 (BTB domain-containing protein)
- cnd-1 (Neurogenic differentiation factor 1)
- nstp-3 (UDP-galactose transporter)
- nac-1 (Sodium-dependent low-affinity dicarboxylate transporter 1)
- trak-1 (HAP1 N-terminal domain-containing protein)
- glna-1 (glutaminase)
- E04F6.15 (DeHydrogenases, Short chain)
- gbb-2 (Gamma-aminobutyric acid type B receptor subunit 2)
- kvs-4 (BTB domain-containing protein;putative voltage-gated potassium channel subunit kvs-4)
- unc-49 (Gamma-aminobutyric acid receptor subunit beta;Neur_chan_memb domain-containing protein;Neurotransmitter-gated ion-channel ligand-binding domain-containing protein;Neurotransmitter-gated ion-channel transmembrane domain-containing protein;uncharacterized protein)
- glna-2 (Putative glutaminase 2;glutaminase)
- nstp-8 (Nucleotide Sugar TransPorter family)
- K10H10.6 (Ketoreductase domain-containing protein)
- dhs-7 (NAD(P)-binding protein)
- gab-1 (Gamma-aminobutyric acid receptor subunit beta)
- glt-7 (Amino acid transporter)
- lst-6 (Lateral Signaling Target)
- F54B3.1 (Protein SZT2)
- slc-25A18.1 (Mitochondrial glutamate carrier 1)
- unc-71 (Disintegrin and metalloproteinase domain-containing protein unc-71)
- dhs-8 (SDR family NAD(P)-dependent oxidoreductase)
- K02F3.2 (putative calcium-binding mitochondrial carrier K02F3.2)
- hrpu-1 (B30.2/SPRY domain-containing protein)
- pacs-1 (Phosphofurin acidic cluster sorting protein 2)
- slo-2 (RCK N-terminal domain-containing protein)
- nmr-2 (Ionotropic glutamate receptor C-terminal domain-containing protein;PBPe domain-containing protein)
- unc-26 (Synaptojanin)
- let-756 (Protein let-756)
- eef-1A.2 (Elongation factor 1-alpha)
- nstp-6 (Nucleotide Sugar TransPorter family)
- pigq-1 (PMT_2 domain-containing protein)
- pyr-1 (Glutamine-dependent carbamoyl-phosphate synthase)
- mdh-2 (Malate dehydrogenase, mitochondrial)
- C29F5.8 (DOMON domain-containing protein)
- C11H1.7 (DUF3456 domain-containing protein)
- hap-1 (Inosine triphosphate pyrophosphatase)
- nstp-5 (UDP-galactose transporter)
- shk-1 (Potassium voltage-gated channel protein shk-1)
- sqv-4 (UDP-glucose 6-dehydrogenase)
- aars-2 (Alanine--tRNA ligase, cytoplasmic)
- apb-3 (AP-3 complex subunit beta)
- nac-3 (Sodium-dependent high-affinity dicarboxylate transporter 3)

Disease: early infantile epileptic encephalopathy
A neonatal period electroclinical syndrome that is characterized by tonic spasms and partial seizures.
Identifier: DOID:0050709
Synonyms: DEVELOPMENTAL ENCEPHALOPATHY WITH EPILEPSY; EARLY-INFANTILE DEE; early infantile epileptic encephalopathy with burst-suppression; EARLY INFANTILE EPILEPTIC ENCEPHALOPATHY WITH SUPPRESSION BURSTS
Parent terms: is a neonatal period electroclinical syndrome
Child terms with annotated genes: congenital disorder of glycosylation type IIm (6); developmental and epileptic encephalopathy 85 (1); developmental and epileptic encephalopathy 90 (1); multiple congenital anomalies-hypotonia-seizures syndrome 2 (1); developmental and epileptic encephalopathy 56 (2); developmental and epileptic encephalopathy 55 (1); developmental and epileptic encephalopathy 57 (1); developmental and epileptic encephalopathy 59 (1); developmental and epileptic encephalopathy 39 (1); developmental and epileptic encephalopathy 18 (1); developmental and epileptic encephalopathy 23 (1); developmental and epileptic encephalopathy 32 (1); developmental and epileptic encephalopathy 38 (1); developmental and epileptic encephalopathy 54 (1); developmental and epileptic encephalopathy 50 (1); Dravet syndrome (1); developmental and epileptic encephalopathy 44 (1); developmental and epileptic encephalopathy 47 (1); developmental and epileptic encephalopathy 63 (1); developmental and epileptic encephalopathy 40 (1); developmental and epileptic encephalopathy 45 (2); developmental and epileptic encephalopathy 65 (1); developmental and epileptic encephalopathy 19 (2); developmental and epileptic encephalopathy 60 (1); developmental and epileptic encephalopathy 51 (1); developmental and epileptic encephalopathy 61 (1); developmental and epileptic encephalopathy 37 (2); developmental and epileptic encephalopathy 4 (1); developmental and epileptic encephalopathy 31A (1); developmental and epileptic encephalopathy 5 (1); developmental and epileptic encephalopathy 14 (1); developmental and epileptic encephalopathy 3 (2); developmental and epileptic encephalopathy 49 (1); developmental and epileptic encephalopathy 41 (5); developmental and epileptic encephalopathy 21 (1); developmental and epileptic encephalopathy 27 (1); developmental and epileptic encephalopathy 66 (1); developmental and epileptic encephalopathy 43 (1); developmental and epileptic encephalopathy 48 (1); developmental and epileptic encephalopathy 16 (1); developmental and epileptic encephalopathy 17 (1); developmental and epileptic encephalopathy 29 (1); developmental and epileptic encephalopathy 28 (6); developmental and epileptic encephalopathy 25 (2); developmental and epileptic encephalopathy 42A (1); developmental and epileptic encephalopathy 46 (1); microcephaly, seizures, and developmental delay (1); developmental and epileptic encephalopathy 35 (1); developmental and epileptic encephalopathy 34 (1); developmental and epileptic encephalopathy 26 (2); developmental and epileptic encephalopathy 7 (1); developmental and epileptic encephalopathy 33 (2); developmental and epileptic encephalopathy 53 (1); developmental and epileptic encephalopathy 1 (1); developmental and epileptic encephalopathy 36 (1); developmental and epileptic encephalopathy 82 (2); developmental and epileptic encephalopathy 67 (1); developmental and epileptic encephalopathy 68 (1); developmental and epileptic encephalopathy 69 (1); developmental and epileptic encephalopathy 70 (1)
